# Bardet-Biedl syndrome 19

Organism: Rattus norvegicus
Source: Alliance of Genome Resources disease annotations
Evidence codes: IEA electronic annotation

A Bardet-Biedl syndrome that has material basis in homozygous mutation in the IFT27 gene on chromosome 22q12.

Associated genes (1):
- Ift27 (intraflagellar transport 27): implicated via orthology, IEA based on IFT27 (Hsa)

Identifier: DOID:0110141
Synonyms: BBS19; IFT27-RELATED CONDITION; IFT27-RELATED DISORDERS
Parent terms: is a Bardet-Biedl syndrome
